Set: GOCC_CHYLOMICRON
Species: Mus musculus
Database: MSigDB 2026.2.Mm, GO cellular component
Description: chylomicron
Exact source: GO:0042627

Members (9):
- Apoc2 (apolipoprotein C2)
- Apoa4 (apolipoprotein A-IV)
- Apoh (apolipoprotein H)
- Apoc3 (apolipoprotein C-III)
- Apoa2 (apolipoprotein A-II)
- Apob (apolipoprotein B)
- Apoa5 (apolipoprotein A-V)
- Apoa1 (apolipoprotein A-I)
- Apoe (apolipoprotein E)
